Organism: Homo sapiens
Source: ChEA3 tissue library, hematopoietic
Content: genes co-expressed with the factor in samples of this tissue

Co-expressed genes (300):
MOGAT3, RP11-15G8.1, TCF23, PIGR, HAP1, MYH7B, CCDC40, PDE4C, GGT6, SAMD5, PRR27, AC073065.3, ARHGEF4, DRAXIN, PLA2G4C, RPS3AP26, RPS3AP6, NPFFR1, AC079250.1, RPS3AP5, SLC29A4, RP11-16F15.2, KSR2, TYRO3, RP11-69L16.5,
CFAP74, SLC28A2, TTC16, EEF1A1P11, RP1-278E11.3, CTC-543D15.1, ZNF843, SSTR2, CTD-2192J16.15, YWHAQP5, RPL23AP65, LRRC74BNL, HES2, HTR1D, SYP, RP11-680E19.1, RPL7P23, HAMP, RP1-34L19.1, EEF1A1P9, GLB1L3, CTRC, CHST6, CA6, RP11-290L7.5,
EEF1A1P19, HOGA1, P2RX5-TAX1BP3, RPL21P119, BMPR1A, EEF1A1P13, TFAP4, SYNPO2L, STRA6, Z97634.3, TMEM130, ADAM29, DMC1, FBXO27, RP11-355O1.7, RP11-778D9.4, AL353898.1, TTC22, SLC51A, ZNF382, TSPAN10, MCMDC2, RP11-50D9.1, PRKN, NANOS1,
ZNF969P, CA5A, FFAR2, KCTD19, RPL15P3, RIMS2, POPDC1, RP11-267J23.1, CCDC27, SLC7A14, GTF2IRD1, TSLIG3C, HMGB1P39, LRRC56, FUT2, LGI1, RP13-585F24.1, EEF1A1P14, RPL7P9, TACC2, IQANK1, EEF1A1P6, VENTXP4, RPL21P39, SLC1A2,
PRELP, LRRC36, CEP126, FLJ42102, PTGR2, RPL21P75, AC016712.1, RP11-382D8.5, ONECUT3, AIPL1, FER1L4, MOBP, PROM2, EEF1A1P8, EML1, MYO15A, C3orf70, MDS2, MAS1, RPL13AP20, GJC1, RP11-613M5.2, DACT3, RP11-627K11.1, CFTR,
PLPP2, GRAMD2A, RPL7P6, GALR1, CHRNB4, AL354828.1, FAM180B, RP11-492M23.2, CTD-2521M24.4, SLC6A4, RNF207, DDX25, SULT2A1, ZDHHC8BP, AC006386.1, AC012005.1, SLC30A2, CIART, USHBP1, AC010468.1, SCIN, A1BG, ZNF774, PCDHA9, RPS11P7,
CHDH, CYP2B7P, RP11-100N21.1, RP11-253E3.1, EEF1A1P22, ZNF19, LLNLF-187D8.1, SLC52A1, RPL7P1, PCDHGA8, RPL23AP2, CD209, RPS2P46, DENND2A, SLC1A6, RP11-617J18.1, SCN3B, NANOG, RPL21P11, STAC2, LRRC74B, STRC, SVOP, BNIP3P28, AC092933.4,
TTYH1, RPLP0P6, PGBD5, OR13I1P, SLC12A8, RPL3P7, ARHGDIG, LINC03042, RP1-296G17.3, RPL13AP25, RNF222, IPO5P1, BCORP1, BNIP3P37, CPT1C, UNC13C, ASGR1, RP5-961K14.2, SCRG1, AC008914.1, SLC25A42, WNT9B, AC110926.4, PCDHB1, RPLP0P2,
ZNF483, GPLD1, AGMAT, CYP1A2, RP11-175B9.3, FFAR4, CEP76, ACBD7, RP11-339B9.1, ELMOD1, NPTXR, XKR4, ZNF674, HRH1, RPL3P2, TRPV3, RPL7AP30, DISP2, RP13-198D9.4, TMEM191C, RP11-51O6.1, ARSK, CIBAR1P2, VSTM4, EEF1A1P4,
AC073657.1, PLXDC1, FGD5P1, PROSER3, SLC23A3, FRMD1, DMBT1L1, RP11-229P13.2, GPX2, ZNF221, FBXL8, ANKRD62, RPL7P44, MRPS17P1, GALNT9, LIPG, RPS18P12, CX3CL1, CYP17A1, FRMPD1, WTIP, ALDH7A1, SLC25A16, TMEM78, ATCAY,
ZNF283, ARHGAP8, ZNF716, RP3-423B22.5, SLC19A4P, AS3MT, KCTD1, HERC2P8, ZNF713, SH2D3A, RP11-2I17.1, CELA2A, C2orf92, PRSS27, NPHP1, RPL18AP15, RP1-283E3.4, CFAP221, CA14, ZNF444, KCNK3, DGCR5, LRRN4CL, ABCB5, LASP1NB,
CATSPERG, PBLD, CCDC24, CAMK2B, RPL21P33, KLB, STMND1, RP11-48B14.1, FRG2, DENND2C, FER1L5, AC083899.1, NMNAT1, RSPH10B2, MAST1, DNAJC18, CA13, AARD, MKRN3, APOC1P1, IGSF1, TLCD2, RP11-203F10.6, ZNF383, RP11-484L7.1

Transcription factor: TBX4 (T-box transcription factor 4)
